ribosomal protein import into nucleus (GO:0006610)
Mus musculus, miEAA, GO Annotations indirect mature

microRNAs (4):
- mmu-miR-15a-5p
- mmu-miR-26a-5p
- mmu-miR-17-5p
- mmu-miR-136-5p
